RNF168
Homo sapiens, miEAA, miRTarBase mature

microRNAs (29):
- hsa-miR-16-5p
- hsa-miR-490-5p
- hsa-miR-1255b-5p
- hsa-miR-133b
- hsa-miR-642b-3p
- hsa-miR-497-5p
- hsa-miR-1255a
- hsa-miR-5581-3p
- hsa-miR-15a-5p
- hsa-miR-133a-3p
- hsa-miR-103a-3p
- hsa-miR-6744-5p
- hsa-miR-4643
- hsa-miR-4802-3p
- hsa-miR-1228-3p
- hsa-miR-642a-3p
- hsa-miR-4667-3p
- hsa-miR-5587-5p
- hsa-miR-424-5p
- hsa-miR-6865-3p
- hsa-miR-107
- hsa-miR-1277-5p
- hsa-miR-195-5p
- hsa-miR-15b-5p
- hsa-miR-4717-3p
- hsa-miR-92b-3p
- hsa-miR-3074-3p
- hsa-miR-425-5p
- hsa-miR-6838-5p
